EME2 (Homo sapiens): relations recorded in curated interaction databases

EME2 interacts with FAAP24 (BioGRID) [PMID 17289582]; FANCM (BioGRID) [PMID 17289582]; FEN1 (IntAct) [PMID 22551069]; MEOX2 (BioGRID) [PMID 32296183]; MUS81 (IntAct/BioGRID) [PMID 17289582].
EME2 is affected by magnesium(2+) (IntAct) [PMID 14681455, 17289582].
EME2 is in a complex with MUS81 (IntAct) [PMID 14681455, 17289582].